positive regulation of MHC class I biosynthetic process
Danio rerio, Gene Ontology annotations

Any process that activates or increases the frequency, rate or extent of the chemical reactions and pathways resulting in the formation of MHC class I.

Identifier: GO:0045345
Synonyms: positive regulation of major histocompatibility complex class I biosynthesis; positive regulation of major histocompatibility complex class I biosynthetic process; positive regulation of MHC class I anabolism; positive regulation of MHC class I biosynthesis; positive regulation of MHC class I formation; positive regulation of MHC class I synthesis
Parent terms: is a positive regulation of macromolecule biosynthetic process; is a regulation of MHC class I biosynthetic process
Regulates: positively regulates MHC class I biosynthetic process
Aspect: biological process
Evidence codes: IBA biological aspect of ancestor; IEA electronic annotation

Genes annotated directly (2):
- ciita (class II, major histocompatibility complex, transactivator): involved in, IBA
- hspa4l (heat shock protein family A (Hsp70) member 4 like): involved in, IEA
